Organism: Homo sapiens
Source: GTRD 20.06 (part 1 of 8)
Method: at least one ChIP-seq meta-cluster of the factor in the promoter, -1000 to +100 bp from the transcription start site

Bound genes (22176):
A1BG-AS1, A1CF, A2M, A2M-AS1, A3GALT2, AAAS, AACS, AADAC, AADACP1, AADAT, AAGAB, AAK1, AAMDC, AAMP, AANAT, AAR2, AARS1, AARS2, AARSD1, AASDH, AASDHPPT, AASS, AATBC, AATF, ABALON,
ABAT, ABCA1, ABCA10, ABCA11P, ABCA15P, ABCA17P, ABCA2, ABCA3, ABCA4, ABCA5, ABCA6, ABCA7, ABCA8, ABCA9-AS1, ABCB1, ABCB10, ABCB11, ABCB4, ABCB6, ABCB7, ABCB8, ABCB9, ABCC1, ABCC10, ABCC11,
ABCC12, ABCC2, ABCC3, ABCC4, ABCC5, ABCC5-AS1, ABCC8, ABCD1, ABCD2, ABCD3, ABCD4, ABCE1, ABCF1, ABCF2, ABCF3, ABCG1, ABCG2, ABCG4, ABCG5, ABCG8, ABHD1, ABHD10, ABHD11, ABHD12, ABHD13,
ABHD14A, ABHD14A-ACY1, ABHD14B, ABHD15, ABHD16A, ABHD17A, ABHD17B, ABHD17C, ABHD18, ABHD2, ABHD3, ABHD4, ABHD5, ABHD6, ABHD8, ABI1, ABI2, ABI3, ABI3BP, ABITRAM, ABL1, ABL2, ABLIM1, ABLIM2, ABLIM3,
ABO, ABR, ABRACL, ABRAXAS1, ABRAXAS2, ABT1, ABTB1, ABTB2, ABTB3, AC000035.1, AC000372.1, AC001226.1, AC002064.2, AC002094.4, AC002310.2, AC002310.4, AC002456.1, AC002470.1, AC002472.1, AC002511.1, AC002553.1, AC002558.2, AC003043.1, AC003101.2, AC003102.1,
AC003982.1, AC003986.1, AC003986.2, AC003991.1, AC004053.1, AC004069.1, AC004080.2, AC004156.1, AC004160.1, AC004223.4, AC004231.3, AC004233.1, AC004233.2, AC004466.2, AC004466.3, AC004471.2, AC004528.2, AC004551.1, AC004584.1, AC004597.1, AC004771.3, AC004771.4, AC004803.1, AC004817.1, AC004825.2,
AC004839.2, AC004847.1, AC004854.2, AC004882.2, AC004895.1, AC004908.2, AC004917.1, AC004918.4, AC005041.3, AC005096.1, AC005100.1, AC005224.1, AC005225.2, AC005229.4, AC005256.1, AC005280.1, AC005288.1, AC005304.1, AC005324.5, AC005329.2, AC005332.1, AC005332.4, AC005342.1, AC005342.2, AC005355.1,
AC005379.1, AC005381.1, AC005387.2, AC005393.1, AC005486.1, AC005519.1, AC005520.5, AC005523.1, AC005537.1, AC005544.1, AC005586.2, AC005597.1, AC005609.4, AC005609.5, AC005614.1, AC005618.1, AC005625.1, AC005696.1, AC005736.2, AC005753.1, AC005759.1, AC005785.1, AC005786.2, AC005789.1, AC005828.3,
AC005828.4, AC005837.4, AC005906.2, AC005920.1, AC005954.2, AC005972.1, AC005972.3, AC005999.1, AC006019.3, AC006076.1, AC006116.6, AC006116.9, AC006148.1, AC006157.1, AC006238.1, AC006262.3, AC006299.1, AC006449.6, AC006483.2, AC006504.7, AC006581.1, AC006947.1, AC006960.3, AC006974.1, AC007029.1,
AC007114.2, AC007220.1, AC007223.1, AC007250.1, AC007314.1, AC007375.3, AC007383.3, AC007405.2, AC007405.3, AC007463.1, AC007485.1, AC007496.2, AC007527.1, AC007601.2, AC007603.1, AC007610.2, AC007637.1, AC007656.1, AC007656.2, AC007663.3, AC007663.4, AC007686.2, AC007686.3, AC007834.1, AC007861.2,
AC007881.3, AC007922.1, AC007938.3, AC007950.2, AC007991.3, AC008035.1, AC008083.3, AC008115.1, AC008115.3, AC008121.2, AC008154.2, AC008164.1, AC008269.2, AC008280.3, AC008403.3, AC008406.3, AC008434.1, AC008438.2, AC008440.3, AC008443.3, AC008443.4, AC008494.3, AC008522.1, AC008537.2, AC008537.4,
AC008543.5, AC008572.1, AC008592.2, AC008608.2, AC008622.2, AC008641.1, AC008655.2, AC008667.3, AC008667.4, AC008676.1, AC008686.1, AC008731.1, AC008734.2, AC008735.1, AC008735.2, AC008738.1, AC008738.2, AC008738.6, AC008743.1, AC008750.5, AC008763.1, AC008764.6, AC008799.2, AC008808.2, AC008875.1,
AC008894.1, AC008897.2, AC008991.1, AC009041.1, AC009063.1, AC009065.1, AC009065.5, AC009065.7, AC009086.2, AC009088.2, AC009093.2, AC009093.4, AC009097.2, AC009097.4, AC009118.2, AC009120.2, AC009126.1, AC009127.1, AC009133.2, AC009133.4, AC009148.1, AC009163.7, AC009229.2, AC009292.2, AC009305.1,
AC009309.1, AC009320.1, AC009403.2, AC009407.1, AC009487.1, AC009487.3, AC009495.3, AC009505.1, AC009522.1, AC009560.1, AC009570.1, AC009720.1, AC009812.1, AC009831.1, AC009902.3, AC009948.2, AC009955.3, AC009961.1, AC009971.1, AC010163.1, AC010196.1, AC010198.1, AC010205.1, AC010223.1, AC010271.2,
AC010273.3, AC010319.3, AC010319.5, AC010325.2, AC010327.5, AC010333.3, AC010335.1, AC010336.1, AC010336.2, AC010485.1, AC010487.3, AC010504.1, AC010536.3, AC010547.2, AC010632.1, AC010654.1, AC010719.1, AC010735.2, AC010761.2, AC010761.5, AC010761.6, AC010883.1, AC010894.3, AC010907.2, AC010913.1,
AC010973.2, AC010976.1, AC010997.3, AC010997.5, AC011005.4, AC011333.1, AC011352.1, AC011374.1, AC011445.1, AC011445.2, AC011450.1, AC011455.1, AC011466.1, AC011468.5, AC011472.3, AC011481.1, AC011484.1, AC011495.3, AC011498.1, AC011498.3, AC011500.3, AC011518.1, AC011601.1, AC011731.1, AC011773.1,
AC011815.1, AC011815.2, AC011978.2, AC011990.1, AC012055.1, AC012150.1, AC012213.4, AC012254.1, AC012291.2, AC012306.2, AC012307.1, AC012313.7, AC012313.9, AC012321.1, AC012358.3, AC012366.1, AC012368.1, AC012368.2, AC012409.1, AC012485.1, AC012508.1, AC012508.2, AC012531.1, AC012613.2, AC012615.1,
AC012615.4, AC012676.1, AC013356.2, AC013394.1, AC013437.1, AC013451.2, AC013472.3, AC013480.1, AC013546.1, AC013549.3, AC013553.4, AC013565.3, AC013724.1, AC013726.1, AC013731.1, AC015522.1, AC015631.1, AC015660.2, AC015726.2, AC015795.1, AC015802.4, AC015813.1, AC015818.2, AC015819.2, AC015849.2,
AC015871.4, AC015912.3, AC015917.2, AC015936.2, AC015967.1, AC015977.2, AC016027.1, AC016257.1, AC016382.1, AC016405.1, AC016405.2, AC016526.4, AC016556.1, AC016586.1, AC016700.3, AC016722.3, AC016737.2, AC016738.1, AC016773.1, AC016831.1, AC016907.2, AC017083.1, AC017100.1, AC017104.3, AC017116.1,
AC018358.1, AC018450.1, AC018521.2, AC018521.3, AC018521.4, AC018541.1, AC018552.2, AC018553.2, AC018638.7, AC018653.1, AC018653.3, AC018690.1, AC018730.1, AC018755.1, AC018761.1, AC018761.2, AC018766.1, AC018767.2, AC018767.3, AC018809.1, AC018926.1, AC018926.2, AC019080.4, AC019131.1, AC019211.1,
AC019254.1, AC019257.2, AC019349.1, AC020559.1, AC020658.2, AC020659.2, AC020765.2, AC020891.1, AC020900.1, AC020910.5, AC020922.4, AC020931.1, AC020934.2, AC020978.4, AC020978.5, AC021016.3, AC021087.4, AC021180.1, AC021188.1, AC021242.3, AC021351.1, AC021422.1, AC021491.1, AC021491.3, AC021491.4,
AC021594.2, AC021683.1, AC021739.2, AC021785.1, AC021818.1, AC021860.1, AC021979.2, AC022001.3, AC022007.1, AC022098.2, AC022098.4, AC022113.1, AC022144.1, AC022146.2, AC022154.1, AC022165.1, AC022167.2, AC022182.1, AC022201.2, AC022211.1, AC022364.1, AC022509.3, AC022509.4, AC022511.1, AC022537.1,
AC022613.2, AC022706.1, AC022784.2, AC022784.3, AC022784.6, AC022884.1, AC022916.1, AC023043.4, AC023137.1, AC023300.1, AC023302.1, AC023310.4, AC023347.1, AC023389.1, AC023509.3, AC023790.2, AC023866.2, AC023906.3, AC024267.6, AC024361.3, AC024451.4, AC024559.1, AC024575.1, AC024610.2, AC024614.2,
AC024651.2, AC024909.1, AC025031.4, AC025048.1, AC025162.2, AC025165.5, AC025262.1, AC025271.3, AC025283.2, AC025287.2, AC025370.1, AC025437.4, AC025442.1, AC025580.3, AC025752.1, AC025754.1, AC025766.1, AC025810.1, AC025822.2, AC026124.2, AC026191.1, AC026202.2, AC026202.3, AC026336.3, AC026367.2,
AC026367.3, AC026401.1, AC026458.2, AC026461.3, AC026469.1, AC026471.1, AC026471.4, AC026495.1, AC026620.1, AC026691.1, AC026726.1, AC026770.1, AC026785.3, AC026787.1, AC026803.2, AC027031.2, AC027045.2, AC027117.1, AC027307.1, AC027307.3, AC027373.1, AC027451.1, AC027601.3, AC027601.4, AC027644.3,
AC027682.6, AC027796.1, AC027801.1, AC034102.3, AC034102.6, AC034206.1, AC034213.1, AC037459.3, AC039056.2, AC040904.1, AC040914.1, AC040934.1, AC044798.1, AC044839.2, AC044849.1, AC048341.2, AC051619.4, AC051619.6, AC051619.7, AC051619.8, AC051649.1, AC053503.5, AC055716.3, AC055811.3, AC061961.1,
AC062015.1, AC063976.1, AC064801.1, AC064805.1, AC064807.3, AC064836.3, AC067750.1, AC067751.1, AC067930.1, AC068025.1, AC068196.1, AC068205.1, AC068205.2, AC068234.3, AC068385.1, AC068389.2, AC068418.1, AC068473.5, AC068580.1, AC068675.1, AC068724.1, AC068790.6, AC068792.1, AC068831.6, AC068888.2,
AC068898.1, AC068987.2, AC069148.1, AC069185.1, AC069213.1, AC069234.5, AC073046.1, AC073050.1, AC073133.1, AC073263.2, AC073283.2, AC073288.2, AC073314.1, AC073333.1, AC073389.1, AC073508.3, AC073575.2, AC073657.1, AC073842.1, AC073842.2, AC073896.4, AC073912.2, AC073957.1, AC074011.1, AC074032.1,
AC074044.1, AC074050.2, AC074135.1, AC074194.1, AC074212.1, AC074286.1, AC074327.1, AC074344.2, AC074389.3, AC078802.1, AC078814.1, AC078846.1, AC078850.2, AC078852.2, AC078909.1, AC078929.1, AC079174.1, AC079305.1, AC079305.3, AC079313.2, AC079336.1, AC079384.1, AC079447.1, AC079610.1, AC079612.2,
AC079801.1, AC079834.2, AC079949.1, AC079949.2, AC080013.5, AC080162.1, AC080188.1, AC083801.2, AC083843.2, AC083862.2, AC083880.1, AC083900.1, AC084018.1, AC084018.2, AC084024.3, AC084082.1, AC084125.1, AC084211.1, AC084262.1, AC084398.2, AC084809.1, AC084871.1, AC087164.1, AC087190.2, AC087222.1,
AC087239.1, AC087280.2, AC087286.1, AC087289.2, AC087388.1, AC087392.5, AC087501.2, AC087521.1, AC087521.3, AC087612.1, AC087623.2, AC087749.2, AC087752.3, AC089999.2, AC090115.1, AC090229.1, AC090260.1, AC090360.1, AC090409.1, AC090503.2, AC090506.1, AC090527.3, AC090559.2, AC090578.2, AC090587.2,
AC090607.4, AC090607.5, AC090617.1, AC090617.3, AC090630.1, AC090772.1, AC090826.2, AC090844.2, AC090912.1, AC090952.2, AC090970.1, AC090970.2, AC091045.1, AC091062.1, AC091096.1, AC091133.3, AC091180.5, AC091185.1, AC091212.1, AC091271.1, AC091564.2, AC091564.5, AC091564.6, AC091588.1, AC091736.1,
AC091814.1, AC091820.2, AC091849.2, AC091962.1, AC091965.1, AC091979.2, AC092117.1, AC092119.2, AC092119.3, AC092127.1, AC092142.2, AC092143.2, AC092155.1, AC092168.2, AC092171.4, AC092279.1, AC092295.1, AC092354.1, AC092431.1, AC092468.1, AC092535.4, AC092542.1, AC092634.4, AC092666.1, AC092667.1,
AC092673.1, AC092675.1, AC092675.2, AC092687.1, AC092687.2, AC092720.1, AC092745.1, AC092800.1, AC092807.3, AC092924.1, AC092941.2, AC092944.1, AC093010.2, AC093072.1, AC093074.1, AC093152.1, AC093248.1, AC093249.2, AC093484.4, AC093496.1, AC093503.1, AC093512.1, AC093523.1, AC093591.2, AC093620.1,
AC093627.3, AC093702.1, AC093725.2, AC093732.1, AC093732.2, AC093865.1, AC093904.1, AC095057.2, AC096588.1, AC096649.1, AC096736.1, AC096745.2, AC096920.1, AC097358.2, AC097372.1, AC097532.2, AC097639.1, AC097641.2, AC097658.2, AC097713.1, AC097724.1, AC098614.1, AC098850.2, AC098934.4, AC099343.2,
AC099344.2, AC099508.1, AC099509.2, AC099524.1, AC099541.1, AC099542.1, AC099788.1, AC099811.5, AC100763.1, AC100778.1, AC100778.2, AC100778.3, AC100793.2, AC100797.1, AC100830.2, AC100832.2, AC100835.1, AC100871.2, AC103591.3, AC103702.1, AC103724.3, AC103739.1, AC103740.2, AC103925.1, AC103952.1,
AC104012.1, AC104117.3, AC104123.1, AC104129.1, AC104151.1, AC104187.1, AC104389.2, AC104389.5, AC104393.1, AC104411.1, AC104461.1, AC104472.1, AC104506.1, AC104521.1, AC104534.1, AC104564.2, AC104564.3, AC104564.4, AC104653.2, AC104662.2, AC104695.4, AC104758.2, AC104794.2, AC104984.2, AC105020.6,
AC105094.2, AC105105.1, AC105137.2, AC105180.1, AC105227.1, AC105271.1, AC105345.1, AC105390.1, AC105429.1, AC105935.1, AC106028.2, AC106028.4, AC106028.5, AC106739.1, AC106789.1, AC106799.1, AC106820.4, AC106872.5, AC106874.1, AC106875.2, AC106895.1, AC107241.1, AC107294.1, AC107373.2, AC107884.2,
AC108002.1, AC108025.1, AC108134.2, AC108134.3, AC108142.1, AC108449.2, AC108488.1, AC108681.1, AC108693.2, AC108751.4, AC108868.2, AC109322.1, AC109449.1, AC109927.2, AC110048.2, AC110285.4, AC110285.5, AC110285.6, AC110769.2, AC111149.2, AC111182.1, AC112220.2, AC112236.2, AC112484.3, AC112503.1,
AC112907.1, AC112907.3, AC113194.1, AC114271.1, AC114321.1, AC114401.1, AC114488.3, AC114489.1, AC114730.1, AC114803.1, AC114814.1, AC114956.1, AC114956.3, AC115618.1, AC116021.1, AC116025.2, AC116036.2, AC116351.2, AC116651.1, AC116667.1, AC117386.2, AC117394.2, AC117500.3, AC117522.2, AC117569.1,
AC117945.1, AC118553.1, AC118658.1, AC118754.2, AC118755.1, AC118755.2, AC119396.1, AC119427.1, AC120024.1, AC120498.10, AC120498.9, AC121338.1, AC121761.2, AC121764.1, AC122688.2, AC123595.2, AC123912.2, AC124067.1, AC124067.4, AC124276.1, AC125421.1, AC125494.1, AC125603.1, AC125611.3, AC125613.1,
AC126696.1, AC126763.1, AC126773.6, AC127002.2, AC127024.2, AC127024.6, AC127459.1, AC127496.6, AC127521.1, AC127522.1, AC127526.1, AC128687.2, AC128709.1, AC129492.2, AC130343.2, AC130710.1, AC131210.1, AC131211.1, AC131212.1, AC131235.3, AC131238.1, AC131254.2, AC132872.1, AC132872.2, AC132872.3,
AC133106.1, AC133550.2, AC133550.3, AC133552.5, AC133919.1, AC133961.1, AC134043.2, AC134312.6, AC134349.1, AC134682.1, AC134772.1, AC135012.2, AC135048.2, AC135048.3, AC135050.3, AC135050.5, AC135178.4, AC135279.4, AC135507.1, AC135782.2, AC135782.3, AC136475.3, AC136475.5, AC136475.7, AC137590.2,
AC137630.3, AC137834.2, AC138057.1, AC138207.4, AC138393.3, AC138466.1, AC138904.3, AC138932.2, AC138932.5, AC139149.1, AC139530.1, AC140481.2, AC140725.1, AC142472.1, AC144450.1, AC144836.1, AC145124.1, AC145207.1, AC145207.2, AC145207.7, AC145285.2, AC145285.3, AC145285.6, AC147067.1, AC211433.2,
AC211476.2, AC231533.1, AC233280.1, AC233701.1, AC233992.1, AC233992.3, AC239800.2, AC242426.2, AC242426.3, AC242988.1, AC243547.2, AC243571.2, AC243585.2, AC243829.1, AC243960.1, AC243965.2, AC244021.2, AC244034.2, AC244250.1, AC244453.2, AC244517.11, AC245014.1, AC245014.3, AC245041.2, AC245052.1,
AC245060.6, AC245140.2, AC246785.3, AC254629.1, AC254633.1, ACAA1, ACAA2, ACACA, ACACB, ACAD10, ACAD11, ACAD8, ACAD9, ACADL, ACADM, ACADS, ACADSB, ACADVL, ACAN, ACAP1, ACAP2, ACAP3, ACAT1, ACAT2, ACBD3,
ACBD4, ACBD5, ACBD7, ACCS, ACD, ACE, ACER2, ACER3, ACHE, ACIN1, ACKR1, ACKR2, ACLY, ACMSD, ACO1, ACO2, ACOT1, ACOT11, ACOT12, ACOT13, ACOT2, ACOT6, ACOT7, ACOT8, ACOT9,
ACOX1, ACOX2, ACOX3, ACOXL-AS1, ACP1, ACP2, ACP3, ACP5, ACP6, ACP7, ACRBP, ACSBG2, ACSF2, ACSF3, ACSL1, ACSL3, ACSL4, ACSL5, ACSL6, ACSM1, ACSM2A, ACSM2B, ACSM3, ACSM5, ACSS1,
ACSS2, ACSS3, ACTA1, ACTA2, ACTA2-AS1, ACTB, ACTC1, ACTG1, ACTG1P25, ACTL6A, ACTL6B, ACTMAP, ACTN1, ACTN1-DT, ACTN2, ACTN3, ACTN4, ACTP1, ACTR10, ACTR1A, ACTR1B, ACTR2, ACTR3, ACTR3B, ACTR3C,
ACTR5, ACTR6, ACTR8, ACTRT3, ACVR1, ACVR1B, ACVR1C, ACVR2A, ACVR2B, ACVR2B-AS1, ACVRL1, ACY1, ACY3, ACYP1, ACYP2, AD000671.3, ADA, ADA2, ADAD2-AS1, ADAM10, ADAM11, ADAM12, ADAM15, ADAM17, ADAM19,
ADAM22, ADAM23, ADAM28, ADAM29, ADAM32, ADAM6, ADAM8, ADAM9, ADAMTS1, ADAMTS10, ADAMTS12, ADAMTS14, ADAMTS15, ADAMTS17, ADAMTS18, ADAMTS19, ADAMTS3, ADAMTS4, ADAMTS6, ADAMTS7P4, ADAMTS9, ADAMTSL1, ADAMTSL2, ADAMTSL4, ADAMTSL5,
ADAP1, ADAP2, ADAR, ADARB1, ADARB2, ADARB2-AS1, ADAT1, ADAT2, ADAT3, ADCK1, ADCK2, ADCK5, ADCY1, ADCY10, ADCY3, ADCY5, ADCY6, ADCY6-DT, ADCY7, ADCY8, ADCY9, ADCYAP1, ADCYAP1R1, ADD1, ADD2,
ADD3, ADD3-AS1, ADGRA1, ADGRA2, ADGRA3, ADGRB2, ADGRB3, ADGRD2, ADGRE1, ADGRE2, ADGRE3, ADGRE5, ADGRF3, ADGRF4, ADGRG1, ADGRG3, ADGRG6, ADGRG7, ADGRL1, ADGRL1-AS1, ADGRL2, ADGRV1, ADH1A, ADH1B, ADH1C,
ADH4, ADH5, ADH6, ADH7, ADHFE1, ADI1, ADIPOR1, ADIPOR2, ADIRF, ADISSP, ADK, ADM, ADNP, ADNP-AS1, ADNP2, ADO, ADORA1, ADORA2A, ADORA2A-AS1, ADORA2B, ADORA3, ADPGK, ADPGK-AS1, ADPRH, ADPRHL1,
ADPRM, ADPRS, ADRA1A, ADRA1B, ADRA1D, ADRA2A, ADRA2B, ADRA2C, ADRB1, ADRM1, ADSL, ADSS1, ADSS2, ADTRP, AEBP2, AEN, AF038458.2, AF106564.1, AF111167.1, AF124730.1, AF127936.1, AF129075.2, AF129408.1, AF131215.2, AF131216.4,
AF213884.3, AF240627.1, AF241728.1, AFAP1, AFAP1-AS1, AFAP1L1, AFAP1L2, AFDN, AFF1, AFF2, AFF3, AFF4, AFF4-DT, AFG1L, AFG2A, AFG2B, AFG3L1P, AFG3L2, AFM, AFMID, AFP, AFTPH, AGA, AGAP1, AGAP2,
AGAP2-AS1, AGAP3, AGBL2, AGBL3, AGBL5, AGBL5-AS1, AGER, AGFG1, AGFG2, AGGF1, AGK, AGK-DT, AGL, AGMAT, AGMO, AGO1, AGO2, AGO3, AGO4, AGPAT1, AGPAT2, AGPAT3, AGPAT4, AGPAT4-IT1, AGPAT5,
AGPS, AGPS-DT, AGR2, AGRN, AGT, AGTPBP1, AGTR1, AGTRAP, AGXT, AHCTF1, AHCY, AHCYL1, AHCYL2, AHDC1, AHI1, AHI1-DT, AHNAK, AHNAK2, AHR, AHRR, AHSA1, AHSA2P, AHSG, AIDA, AIF1,
AIF1L, AIFM1, AIFM2, AIFM3, AIG1, AIG1P1, AIM2, AIMP1, AIMP2, AIP, AIPL1, AIRE, AIRIM, AIRN, AJ003147.1, AJ009632.2, AJ239318.1, AJM1, AJUBA, AK1, AK2, AK3, AK3P3, AK4, AK5,
AK6, AK7, AK9, AKAIN1, AKAP1, AKAP1-DT, AKAP10, AKAP11, AKAP12, AKAP13, AKAP17A, AKAP19, AKAP2, AKAP3, AKAP5, AKAP6, AKAP7, AKAP8, AKAP8L, AKAP9, AKIP1, AKIRIN1, AKIRIN2, AKNAD1, AKR1A1,
AKR1B1, AKR1B10, AKR1C1, AKR1C2, AKR1C3, AKR1C4, AKR1C6P, AKR1D1, AKR1E2, AKR7A2, AKR7L, AKT1, AKT1S1, AKT2, AKT3, AKTIP, AL008635.1, AL008638.4, AL008718.2, AL008721.2, AL008729.2, AL009181.1, AL020994.1, AL020994.3, AL020996.1,
AL020997.2, AL021878.2, AL022067.1, AL022100.2, AL022157.1, AL022313.2, AL022315.1, AL022318.1, AL022328.1, AL022328.3, AL022334.2, AL022341.2, AL023284.4, AL023803.3, AL023806.1, AL023806.2, AL023881.1, AL024474.2, AL031123.2, AL031274.1, AL031432.3, AL031600.2, AL031658.2, AL031665.2, AL031710.2,
AL031767.1, AL031772.1, AL031848.2, AL033504.1, AL033528.2, AL034349.1, AL034374.1, AL034397.2, AL034428.1, AL034548.1, AL035404.2, AL035415.1, AL035420.3, AL035427.1, AL035701.1, AL049555.1, AL049569.1, AL049597.2, AL049780.2, AL049796.1, AL049840.4, AL050320.1, AL050343.2, AL050403.2, AL078604.2,
AL078612.1, AL078645.1, AL080248.1, AL080276.2, AL096869.3, AL109614.1, AL109811.1, AL109811.4, AL109837.2, AL109933.1, AL109945.1, AL109976.1, AL110292.1, AL117332.1, AL117335.1, AL117378.2, AL117379.1, AL118522.1, AL118558.3, AL121672.1, AL121672.3, AL121761.1, AL121790.2, AL121820.2, AL121845.4,
AL121901.1, AL121906.1, AL121944.1, AL121970.1, AL121985.1, AL121987.1, AL121988.1, AL122035.2, AL132712.1, AL132801.1, AL132857.1, AL133255.1, AL133268.2, AL133343.1, AL133346.1, AL133372.2, AL133396.2, AL133467.2, AL133520.1, AL133551.1, AL135818.1, AL135905.1, AL136114.1, AL136115.1, AL136131.2,
AL136131.3, AL136181.1, AL136298.1, AL136301.1, AL136304.1, AL136309.4, AL136361.1, AL136368.1, AL136964.1, AL136982.7, AL137009.1, AL137024.1, AL137027.1, AL137060.3, AL137071.1, AL137784.2, AL137798.1, AL137802.2, AL137856.1, AL138690.1, AL138760.1, AL138762.1, AL138767.1, AL138831.1, AL138831.2,
AL138895.1, AL138899.1, AL138916.1, AL138963.4, AL138966.2, AL138995.1, AL139035.1, AL139099.1, AL139099.4, AL139241.1, AL139246.4, AL139246.5, AL139286.2, AL139287.1, AL139288.1, AL139316.1, AL139349.1, AL139383.1, AL139384.2, AL139412.1, AL139424.1, AL139807.1, AL157400.3, AL157400.5, AL157813.1,
AL157888.1, AL157904.1, AL157938.2, AL158071.5, AL158151.3, AL158152.2, AL158207.2, AL158211.3, AL158817.1, AL158832.1, AL158834.2, AL158835.2, AL160004.1, AL160006.1, AL160286.2, AL160291.1, AL160313.1, AL160408.2, AL160408.3, AL161421.1, AL161431.1, AL161640.1, AL161645.1, AL161668.1, AL161668.4,
AL161669.3, AL161729.1, AL161729.2, AL161734.1, AL161756.1, AL161772.1, AL161785.3, AL161937.1, AL162171.1, AL162171.3, AL162231.2, AL162258.2, AL162311.3, AL162391.1, AL162394.1, AL162412.1, AL162497.1, AL162591.2, AL162595.2, AL162713.1, AL163953.1, AL352984.1, AL353604.1, AL353614.1, AL353622.2,
AL353708.1, AL353708.3, AL353747.2, AL353771.1, AL353801.3, AL353803.2, AL353803.4, AL354707.1, AL354760.1, AL354811.1, AL354813.1, AL354824.1, AL354836.1, AL354892.1, AL354919.1, AL354956.1, AL355001.2, AL355075.3, AL355075.4, AL355076.2, AL355297.2, AL355306.2, AL355472.2, AL355482.1, AL355483.1,
AL355490.2, AL355596.1, AL355607.1, AL355803.1, AL355810.1, AL355870.1, AL356019.1, AL356124.2, AL356310.1, AL356414.1, AL356441.1, AL356488.2, AL356652.1, AL356859.1, AL357033.1, AL357033.3, AL357054.4, AL357078.1, AL357127.1, AL357140.2, AL357314.1, AL357558.1, AL358075.1, AL358115.1, AL358472.4,
AL358473.1, AL358613.2, AL358790.1, AL358933.1, AL359182.1, AL359232.1, AL359258.2, AL359317.1, AL359397.1, AL359397.2, AL359532.1, AL359551.1, AL359643.2, AL359710.1, AL359711.2, AL359764.1, AL359878.1, AL359921.2, AL360012.1, AL360181.1, AL360182.2, AL360268.1, AL360270.3, AL365181.1, AL365295.1,
AL365356.4, AL365436.2, AL390066.1, AL390294.1, AL390760.1, AL390816.1, AL390816.2, AL390835.1, AL390862.1, AL391069.3, AL391095.3, AL391262.1, AL391863.2, AL392046.1, AL392086.1, AL392089.1, AL392172.1, AL442128.2, AL442638.1, AL445190.1, AL445490.1, AL445685.1, AL449266.1, AL450344.3, AL450468.2,
AL450992.1, AL451007.2, AL451085.1, AL499627.1, AL512274.1, AL512288.1, AL512306.3, AL512310.9, AL512380.2, AL512598.1, AL512604.3, AL512625.2, AL512791.1, AL513122.2, AL513164.1, AL513165.1, AL513211.1, AL513314.1, AL513320.1, AL513324.1, AL583722.2, AL589986.1, AL589990.1, AL590133.1, AL590666.3,
AL590705.1, AL590714.1, AL590787.1, AL590867.1, AL591222.1, AL591845.1, AL592071.1, AL592146.1, AL592166.1, AL592295.4, AL592431.2, AL592494.2, AL596087.3, AL596094.1, AL596325.2, AL603840.1, AL606834.2, AL627171.1, AL645608.1, AL645608.4, AL645608.7, AL645608.8, AL645924.1, AL645939.4, AL645941.1,
AL662791.1, AL662797.1, AL662844.4, AL662889.1, AL669970.2, AL671710.1, AL691403.2, AL691432.2, AL691482.3, AL731577.1, AL731577.2, AL732314.6, AL807740.1, AL844908.1, AL928921.1, AL929472.3, ALAD, ALAS1, ALB, ALCAM, ALDH16A1, ALDH18A1, ALDH1A1, ALDH1A2, ALDH1A3-AS1,
ALDH1B1, ALDH1L1, ALDH1L1-AS2, ALDH1L2, ALDH2, ALDH3A1, ALDH3A2, ALDH3B1, ALDH3B2, ALDH4A1, ALDH5A1, ALDH6A1, ALDH7A1, ALDH8A1, ALDH9A1, ALDOA, ALDOB, ALDOC, ALG1, ALG10, ALG10B, ALG11, ALG12, ALG13, ALG14,
ALG1L9P, ALG2, ALG3, ALG5, ALG6, ALG8, ALG9, ALK, ALKBH1, ALKBH2, ALKBH3, ALKBH3-AS1, ALKBH4, ALKBH5, ALKBH6, ALKBH7, ALKBH8, ALMS1, ALOX12B, ALOX12P2, ALOX15, ALOX5, ALOX5AP, ALOXE3, ALPK1,
ALPK2, ALPK2-AS1, ALPL, ALS2, ALX1, ALX4, ALYREF, AMACR, AMANZI, AMBP, AMBRA1, AMD1, AMDHD2, AMER1, AMER3, AMFR, AMH, AMHR2, AMIGO1, AMIGO2, AMIGO3, AMMECR1, AMMECR1L, AMN, AMN1,
AMN1-AS1, AMOT, AMOTL1, AMOTL2, AMPD2, AMPD3, AMPH, AMY2A, AMZ1, AMZ2, AMZ2P1, ANAPC1, ANAPC10, ANAPC11, ANAPC13, ANAPC15, ANAPC16, ANAPC2, ANAPC4, ANAPC5, ANAPC7, ANG, ANGEL1, ANGEL2, ANGPT1,
ANGPTL1, ANGPTL3, ANGPTL4, ANGPTL6, ANGPTL7, ANGPTL8, ANK1, ANK2, ANK3, ANKAR, ANKDD1B, ANKEF1, ANKFY1, ANKH, ANKHD1, ANKHD1-DT, ANKHD1-EIF4EBP3, ANKIB1, ANKLE1, ANKLE2, ANKMY1, ANKMY2, ANKRA2, ANKRD1, ANKRD10,
ANKRD11, ANKRD11-AS2, ANKRD12, ANKRD13A, ANKRD13B, ANKRD13C, ANKRD13C-DT, ANKRD13D, ANKRD16, ANKRD17, ANKRD17-DT, ANKRD18B, ANKRD19P, ANKRD2, ANKRD20A11P, ANKRD22, ANKRD23, ANKRD24, ANKRD26, ANKRD27, ANKRD28, ANKRD31, ANKRD33, ANKRD33B, ANKRD33BP1,
ANKRD34A, ANKRD34C-AS1, ANKRD35, ANKRD36, ANKRD36B, ANKRD36C, ANKRD37, ANKRD39, ANKRD40, ANKRD42, ANKRD42-DT, ANKRD44, ANKRD45, ANKRD46, ANKRD49, ANKRD50, ANKRD52, ANKRD53, ANKRD54, ANKRD55, ANKRD55-AS1, ANKRD6, ANKRD62, ANKRD63, ANKRD65,
ANKRD9, ANKS1A, ANKS1B, ANKS3, ANKS4B, ANKS6, ANKUB1, ANKZF1, ANLN, ANO1, ANO10, ANO3, ANO6, ANO7, ANO8, ANP32A, ANP32B, ANP32E, ANPEP, ANTKMT, ANTXR1, ANTXR2, ANTXRL, ANXA1, ANXA10,
ANXA11, ANXA2, ANXA2R, ANXA2R-AS1, ANXA3, ANXA4, ANXA5, ANXA6, ANXA7, ANXA8L1, AOAH, AOAH-IT1, AOC2, AOC4P, AOPEP, AOX1, AP000233.2, AP000254.2, AP000265.1, AP000290.1, AP000347.2, AP000350.5, AP000547.3, AP000553.2, AP000640.1,
AP000654.1, AP000692.2, AP000757.2, AP000769.2, AP000781.1, AP000786.1, AP000842.1, AP000864.1, AP000879.2, AP000892.1, AP000894.3, AP000894.4, AP000911.1, AP000915.1, AP000915.2, AP000936.1, AP000944.1, AP001005.3, AP001046.1, AP001062.2, AP001094.2, AP001107.2, AP001107.3, AP001107.5, AP001160.2,
AP001160.3, AP001172.2, AP001178.1, AP001180.2, AP001189.5, AP001267.1, AP001267.2, AP001267.4, AP001269.4, AP001271.1, AP001360.1, AP001363.1, AP001363.2, AP001372.1, AP001412.1, AP001432.1, AP001437.1, AP001453.1, AP001469.3, AP001476.1, AP001496.2, AP001615.1, AP001781.1, AP001893.3, AP001922.6,
AP001970.1, AP001972.4, AP002358.1, AP002433.1, AP002478.2, AP002761.2, AP002770.1, AP002807.1, AP002840.1, AP002856.3, AP002893.1, AP003031.1, AP003064.1, AP003064.2, AP003068.1, AP003068.3, AP003071.1, AP003071.3, AP003119.3, AP003174.1, AP003306.2, AP003354.1, AP003392.4, AP003396.3, AP003419.2,
AP003419.3, AP003559.1, AP003680.1, AP003774.1, AP004609.1, AP004609.3, AP005136.3, AP005137.2, AP005202.1, AP005264.3, AP005273.1, AP005329.3, AP005432.2, AP006287.2, AP006621.1, AP006623.1, AP007216.1, AP1AR, AP1B1, AP1G1, AP1G2, AP1M1, AP1M2, AP1S1, AP1S2,
AP1S3, AP2A1, AP2A2, AP2B1, AP2M1, AP2S1, AP3B1, AP3B2, AP3D1, AP3M1, AP3M2, AP3S1, AP3S2, AP4B1, AP4E1, AP4M1, AP4S1, AP5B1, AP5M1, AP5S1, AP5Z1, APAF1, APBA1, APBA2, APBA3,
APBB1, APBB1IP, APBB2, APBB3, APC, APC2, APCDD1L, APCDD1L-DT, APEH, APEX1, APEX2, APH1A, APH1B, API5, APIP, APLF, APLN, APLNR, APLP1, APLP2, APMAP, APOA1, APOA2, APOA5, APOB,
APOBEC3B, APOBEC3C, APOBEC3D, APOBEC3H, APOBR, APOC1, APOC2, APOC3, APOE, APOF, APOH, APOL1, APOL2, APOL3, APOL4, APOL6, APOLD1, APOLTP, APOM, APOO, APOOL, APP, APP-DT, APPBP2, APPL1,
APPL2, APRG1, APRT, APTR, APTX, AQP10, AQP11, AQP4, AQP4-AS1, AQP5, AQP5-AS1, AQP6, AQP7, AQP8, AQP9, AQR, AR, ARAF, ARAP1, ARAP2, ARAP2-AS1, ARAP3, ARB2A, ARC, ARCN1,
AREG, AREL1, ARF1, ARF3, ARF4, ARF5, ARF6, ARFGAP1, ARFGAP2, ARFGAP3, ARFGEF1, ARFGEF1-DT, ARFGEF2, ARFGEF3, ARFIP1, ARFIP2, ARFRP1, ARG1, ARG2, ARGLU1, ARHGAP1, ARHGAP10, ARHGAP11A, ARHGAP11B-DT, ARHGAP12,
ARHGAP15, ARHGAP17, ARHGAP18, ARHGAP19, ARHGAP19-SLIT1, ARHGAP20, ARHGAP21, ARHGAP22, ARHGAP23, ARHGAP24, ARHGAP25, ARHGAP26, ARHGAP27, ARHGAP27P1-BPTFP1-KPNA2P3, ARHGAP28, ARHGAP29, ARHGAP29-AS1, ARHGAP31, ARHGAP31-AS1, ARHGAP32, ARHGAP33, ARHGAP39, ARHGAP4, ARHGAP40, ARHGAP42,
ARHGAP42-AS1, ARHGAP44, ARHGAP45, ARHGAP5, ARHGAP6, ARHGAP8, ARHGAP9, ARHGDIA, ARHGDIB, ARHGEF1, ARHGEF10, ARHGEF10L, ARHGEF11, ARHGEF12, ARHGEF16, ARHGEF17, ARHGEF17-AS1, ARHGEF18, ARHGEF19, ARHGEF2, ARHGEF2-AS1, ARHGEF2-AS2, ARHGEF25, ARHGEF26, ARHGEF26-AS1,
ARHGEF28, ARHGEF3, ARHGEF37, ARHGEF38, ARHGEF39, ARHGEF4, ARHGEF40, ARHGEF6, ARHGEF7, ARHGEF7-AS2, ARHGEF9, ARID1A, ARID1B, ARID2, ARID3A, ARID3B, ARID4A, ARID4B, ARID5A, ARID5B, ARIH1, ARIH2, ARK2C, ARK2N, ARL1,
ARL10, ARL11, ARL13B, ARL14EP, ARL14EPL, ARL14EPP1, ARL15, ARL16, ARL2, ARL2-SNX15, ARL2BP, ARL3, ARL4A, ARL4C, ARL4D, ARL5A, ARL5B, ARL6, ARL6IP1, ARL6IP4, ARL6IP5, ARL6IP6, ARL8A, ARL8B, ARLNC1,
ARMC1, ARMC10, ARMC12, ARMC2, ARMC5, ARMC6, ARMC7, ARMC8, ARMC9, ARMCX1, ARMCX2, ARMCX3, ARMCX4, ARMCX5, ARMCX5-GPRASP2, ARMCX6, ARMH1, ARMH2, ARMH3, ARMH4, ARNT, ARNT2, ARNT2-DT, ARPC1A, ARPC1B,
ARPC2, ARPC3, ARPC4, ARPC4-TTLL3, ARPC5, ARPC5L, ARPIN, ARPIN-AP3S2, ARPP19, ARPP21, ARR3, ARRB1, ARRB2, ARRDC1, ARRDC1-AS1, ARRDC2, ARRDC3, ARRDC3-AS1, ARRDC4, ARSA, ARSB, ARSD, ARSF, ARSG, ARSJ

Factor: REST (RE1 silencing transcription factor)
